GO term: thiolester hydrolase activity
Species: Canis lupus familiaris
Database: Gene Ontology annotations
Description: Catalysis of the reaction: RCO-SR' + H2O = RCOOH + HSR'. This reaction is the hydrolysis of a thiolester bond, an ester formed from a carboxylic acid and a thiol (i.e., RCO-SR'), such as that found in acetyl-coenzyme A.
Identifier: GO:0016790
Synonyms: thiolesterase activity
Parent terms: is a hydrolase activity, acting on ester bonds
Child terms with annotated genes: hydroxyacylglutathione hydrolase activity (3); palmitoyl-(protein) hydrolase activity (13); acyl-CoA hydrolase activity (21); fatty acyl-[ACP] hydrolase activity (1); S-formylglutathione hydrolase activity (1)
Aspect: molecular function
Evidence codes: IEA electronic annotation

Genes annotated directly: enables, IEA (8):
- ACOT6 (acyl-CoA thioesterase 6)
- BAAT (bile acid-CoA:amino acid N-acyltransferase)
- LOC481634
- PPT1 (palmitoyl-protein thioesterase 1)
- ACOT7 (acyl-CoA thioesterase 7)
- ACOT12 (acyl-CoA thioesterase 12)
- ACOT11 (acyl-CoA thioesterase 11)
- PPT2 (palmitoyl-protein thioesterase 2)

Further genes annotated to more specific terms (30):
ABCD1, ABCD2, ABHD10, ABHD12, ABHD13, ABHD17A, ABHD17B, ABHD17C, ACAA2, ACOT13, ACOT8, ACOT9, ACSBG2, CLN5, CPT1C, DESI1, DESI2, ESD, FASN, HADHA, HAGH, HAGHL, HIBCH, LYPLA2, LYPLAL1,
MBLAC2, PLA2G6, PNKD, THEM5, THEM7
